Organism: Mus musculus
Source: Gene Ontology annotations
Aspect: biological process
Evidence codes: IMP mutant phenotype

Genes annotated directly (2):
- Pde4b (phosphodiesterase 4B, cAMP specific): involved in, IMP (occurs in regular ventricular cardiac myocyte) PMID:21670503
- Pde4d (phosphodiesterase 4D, cAMP specific): involved in, IMP (occurs in regular ventricular cardiac myocyte) PMID:21670503

GO term: negative regulation of relaxation of cardiac muscle
Any process that stops, prevents or reduces the frequency, rate or extent of relaxation of cardiac muscle.
Identifier: GO:1901898
Synonyms: down regulation of relaxation of cardiac muscle; down-regulation of relaxation of cardiac muscle; downregulation of relaxation of cardiac muscle
Parent terms: is a negative regulation of relaxation of muscle; is a regulation of relaxation of cardiac muscle
Regulates: negatively regulates relaxation of cardiac muscle
